GO term: glutamate metabolic process
Species: Candidozyma auris
Database: Gene Ontology annotations
Description: The chemical reactions and pathways involving glutamate, the anion of 2-aminopentanedioic acid.
Identifier: GO:0006536
Synonyms: glutamate metabolism; glutamic acid metabolic process; glutamic acid metabolism
Parent terms: is a amino acid metabolic process; is a dicarboxylic acid metabolic process
Child terms with annotated genes: ammonia assimilation cycle (3); L-glutamate biosynthetic process (1)
Aspect: biological process
Evidence codes: IEA electronic annotation

Genes annotated directly (3):
- B9J08_001591: acts upstream of or within, IEA
- B9J08_003452: acts upstream of or within, IEA
- CJI97_001719: acts upstream of or within, IEA

Further genes annotated to more specific terms (3):
- B9J08_000613
- B9J08_000740
- B9J08_004561
